abdominal ventral multidendritic neuron vdaB
Drosophila melanogaster, Alliance of Genome Resources curated wild-type expression

Larval vdaB neuron with its soma in an abdominal segment. It does not persist into the adult stage (Shimono et al., 2009).

Identifier: FBbt:00002549
Parent terms: is a larval ventral multidendritic neuron vdaB; is a larval abdominal ventral cluster group multidendritic neuron

Genes expressed here (2):
- kn (knot): (embryonic stage 15, immunohistochemistry) PMID:18234173; (embryonic stage 16, RNA in situ) PMID:18093520
- ppk (pickpocket): (larval stage, in situ reporter) PMID:22243747; (embryonic stage 16, RNA in situ) PMID:18093520
